# Chromosome 10

Organism: Homo sapiens
Source: miEAA, miRBase Chromosomes mature

microRNAs (94):
- hsa-miR-107
- hsa-miR-1265
- hsa-miR-1287-3p
- hsa-miR-1287-5p
- hsa-miR-1296-3p
- hsa-miR-1296-5p
- hsa-miR-1307-3p
- hsa-miR-1307-5p
- hsa-miR-146b-3p
- hsa-miR-146b-5p
- hsa-miR-1915-3p
- hsa-miR-1915-5p
- hsa-miR-202-3p
- hsa-miR-202-5p
- hsa-miR-2110
- hsa-miR-3085-3p
- hsa-miR-3085-5p
- hsa-miR-3155a
- hsa-miR-3155b
- hsa-miR-3156-3p
- hsa-miR-3156-5p
- hsa-miR-3157-3p
- hsa-miR-3157-5p
- hsa-miR-3158-3p
- hsa-miR-3158-5p
- hsa-miR-346
- hsa-miR-3611
- hsa-miR-3663-3p
- hsa-miR-3663-5p
- hsa-miR-378c
- hsa-miR-3924
- hsa-miR-3941
- hsa-miR-3944-3p
- hsa-miR-3944-5p
- hsa-miR-4293
- hsa-miR-4294
- hsa-miR-4295
- hsa-miR-4296
- hsa-miR-4297
- hsa-miR-4480
- hsa-miR-4481
- hsa-miR-4482-3p
- hsa-miR-4482-5p
- hsa-miR-4483
- hsa-miR-4484
- hsa-miR-4675
- hsa-miR-4676-3p
- hsa-miR-4676-5p
- hsa-miR-4678
- hsa-miR-4679
- hsa-miR-4680-3p
- hsa-miR-4680-5p
- hsa-miR-4681
- hsa-miR-4682
- hsa-miR-4683
- hsa-miR-4685-3p
- hsa-miR-4685-5p
- hsa-miR-5100
- hsa-miR-511-3p
- hsa-miR-511-5p
- hsa-miR-548ak
- hsa-miR-548e-3p
- hsa-miR-548e-5p
- hsa-miR-548f-3p
- hsa-miR-548f-5p
- hsa-miR-548q
- hsa-miR-5699-3p
- hsa-miR-5699-5p
- hsa-miR-603
- hsa-miR-604
- hsa-miR-605-3p
- hsa-miR-605-5p
- hsa-miR-606
- hsa-miR-607
- hsa-miR-6072
- hsa-miR-6078
- hsa-miR-608
- hsa-miR-609
- hsa-miR-6507-3p
- hsa-miR-6507-5p
- hsa-miR-6715a-3p
- hsa-miR-6715b-3p
- hsa-miR-6715b-5p
- hsa-miR-7151-3p
- hsa-miR-7151-5p
- hsa-miR-7152-3p
- hsa-miR-7152-5p
- hsa-miR-7162-3p
- hsa-miR-7162-5p
- hsa-miR-8086
- hsa-miR-936
- hsa-miR-938
- hsa-miR-9851-3p
- hsa-miR-9851-5p
